Organism: Homo sapiens
Source: Enrichr library Orphanet Augmented 2021
Set type: genes associated with a disease
Resource: http://www.orphadata.org/

Genes (101):
- ADGRF4 (adhesion G protein-coupled receptor F4)
- ALDH3B2 (aldehyde dehydrogenase 3 family member B2)
- ANXA8 (annexin A8)
- ANXA8L1 (annexin A8 like 1)
- BPIFC (BPI fold containing family C)
- CALML3 (calmodulin like 3)
- CALML5 (calmodulin like 5)
- CAPNS2 (calpain small subunit 2)
- CARD18 (caspase recruitment domain family member 18)
- CDSN (corneodesmosin)
- CERS3 (ceramide synthase 3)
- CLCA2 (chloride channel accessory 2)
- COL17A1 (collagen type XVII alpha 1 chain)
- CRCT1 (cysteine rich C-terminal 1)
- DSG1 (desmoglein 1)
- DSG3 (desmoglein 3)
- FAM25A (family with sequence similarity 25 member A)
- FAM25BP (family with sequence similarity 25 member B, pseudogene)
- FAM25C (family with sequence similarity 25 member C)
- FAM25G (family with sequence similarity 25 member G)
- FGFBP1 (fibroblast growth factor binding protein 1)
- FOXN1 (forkhead box N1)
- GJB3 (gap junction protein beta 3)
- GJB4 (gap junction protein beta 4)
- GJB5 (gap junction protein beta 5)
- GPR87 (G protein-coupled receptor 87)
- GSDMC (gasdermin C)
- IGFL1 (IGF like family member 1)
- IL20RB (interleukin 20 receptor subunit beta)
- IL36RN (interleukin 36 receptor antagonist)
- IL38 (interleukin 38)
- IVL (involucrin)
- KLK5 (kallikrein related peptidase 5)
- KLK8 (kallikrein related peptidase 8)
- KLK9 (kallikrein related peptidase 9)
- KPLCE (KPRP N-terminal and LCE C-terminal like protein)
- KPRP (keratinocyte proline rich protein)
- KRT1 (keratin 1)
- KRT14 (keratin 14)
- KRT15 (keratin 15)
- KRT16 (keratin 16)
- KRT16P3 (keratin 16 pseudogene 3)
- KRT16P4 (keratin 16 pseudogene 4)
- KRT16P5 (keratin 16 pseudogene 5)
- KRT16P6 (keratin 16 pseudogene 6)
- KRT17 (keratin 17)
- KRT2 (keratin 2)
- KRT5 (keratin 5)
- KRT6A (keratin 6A)
- KRT6B (keratin 6B)
- KRT6C (keratin 6C)
- KRT75 (keratin 75)
- KRT77 (keratin 77)
- KRT78 (keratin 78)
- KRT9 (keratin 9)
- KRTDAP (keratinocyte differentiation associated protein)
- LCE1A (late cornified envelope 1A)
- LCE1B (late cornified envelope 1B)
- LCE1C (late cornified envelope 1C)
- LCE1F (late cornified envelope 1F)
- LCE2B (late cornified envelope 2B)
- LCE2C (late cornified envelope 2C)
- LCE2D (late cornified envelope 2D)
- LCE3D (late cornified envelope 3D)
- LCE3E (late cornified envelope 3E)
- LCE6A (late cornified envelope 6A)
- LGALS7 (galectin 7)
- LGALS7B (galectin 7B)
- LIPK (lipase family member K)
- LY6D (lymphocyte antigen 6 family member D)
- LY6G6C (lymphocyte antigen 6 family member G6C)
- LYPD3 (LY6/PLAUR domain containing 3)
- PGLYRP3 (peptidoglycan recognition protein 3)
- PGLYRP4 (peptidoglycan recognition protein 4)
- PKP1 (plakophilin 1)
- PNLIPRP3 (pancreatic lipase related protein 3)
- RAET1L (retinoic acid early transcript 1L)
- RNASE7 (ribonuclease A family member 7)
- RPTN (repetin)
- S100A7 (S100 calcium binding protein A7)
- S100A7A (S100 calcium binding protein A7A)
- SACK1C (scaffolding CK1 anchoring protein C)
- SBSN (suprabasin)
- SCEL (sciellin)
- SDR9C7 (short chain dehydrogenase/reductase family 9C member 7)
- SERPINB12 (serpin family B member 12)
- SERPINB13 (serpin family B member 13)
- SERPINB3 (serpin family B member 3)
- SERPINB5 (serpin family B member 5)
- SLC39A2 (solute carrier family 39 member 2)
- SLURP1 (secreted LY6/PLAUR domain containing 1)
- SPRR1A (small proline rich protein 1A)
- SPRR1B (small proline rich protein 1B)
- SPRR2A (small proline rich protein 2A)
- SPRR2B (small proline rich protein 2B)
- SPRR2D (small proline rich protein 2D)
- SPRR2E (small proline rich protein 2E)
- SPRR2G (small proline rich protein 2G)
- SPRR4 (small proline rich protein 4)
- TRIM29 (tripartite motif containing 29)
- WFDC5 (WAP four-disulfide core domain 5)

Gene set: Epidermolytic palmoplantar keratoderma ORPHA:2199
